# RNA polymerase II CTD heptapeptide repeat kinase activity

Organism: Homo sapiens
Source: miEAA, miRPathDB GO Molecular function mature

microRNAs (5):
hsa-miR-199a-3p, hsa-miR-2110, hsa-miR-193b-3p, hsa-miR-371b-3p, hsa-miR-5000-5p
